# DNA topoisomerase type II (double strand cut, ATP-hydrolyzing) activator activity

Organism: Drosophila melanogaster
Source: Gene Ontology annotations
Aspect: molecular function
Evidence codes: IDA direct assay

Binds to and increases the activity of ATP-hydrolyzing DNA topoisomerase. DNA topoisomerase (ATP-hydrolyzing) regulator activity catalyzes a DNA topological transformation by transiently cleaving a pair of complementary DNA strands to form a gate through which a second double-stranded DNA segment is passed, after which the severed strands in the first DNA segment are rejoined; product release is coupled to ATP binding and hydrolysis; changes the linking number in multiples of 2.

Genes annotated directly (1):
- barr (barren): enables, IDA PMID:8978614

Identifier: GO:0072587
Parent terms: is a ATPase activator activity; is a enzyme activator activity; is a DNA topoisomerase type II (double strand cut, ATP-hydrolyzing) regulator activity
